Gene list: PMC3470785-NIHMS377161-supplement-6.pdf-10-SPI1 SPI1
Species: Homo sapiens
Database: Enrichr library Rummagene transcription factors
Study: PMC3470785
Set type: gene sets mined from supplementary tables of open-access papers
Resource: https://rummagene.com/

Genes (25):
- TWIST1 (twist family bHLH transcription factor 1)
- TPR (translocated promoter region, nuclear basket protein)
- TP73 (tumor protein p73)
- SS18 (SS18 subunit of BAF chromatin remodeling complex)
- TMBIM6 (transmembrane BAX inhibitor motif containing 6)
- THRB (thyroid hormone receptor beta)
- STK11 (serine/threonine kinase 11)
- VAV1 (vav guanine nucleotide exchange factor 1)
- TYMS (thymidylate synthetase)
- TGFB1 (transforming growth factor beta 1)
- SREBF1 (sterol regulatory element binding transcription factor 1)
- SRC (SRC proto-oncogene, non-receptor tyrosine kinase)
- THPO (thrombopoietin)
- SPP1 (secreted phosphoprotein 1)
- UBE3A (ubiquitin protein ligase E3A)
- TPD52 (tumor protein D52)
- USP4 (ubiquitin specific peptidase 4)
- TIMP3 (TIMP metallopeptidase inhibitor 3)
- VAV2 (vav guanine nucleotide exchange factor 2)
- STAT3 (signal transducer and activator of transcription 3)
- THRA (thyroid hormone receptor alpha)
- TP53 (tumor protein p53)
- TSC2 (TSC complex subunit 2)
- VEGFA (vascular endothelial growth factor A)
- UBTF (upstream binding transcription factor)
